Relations of Homo sapiens SLITRK1 in curated interaction databases, through Pathway Commons

SLITRK1 interacts with CHMP4C (BioGRID) [PMID 31586073]; PTPRD (BioGRID) [PMID 25394468]; PTPRS (BioGRID) [PMID 25394468]; UBQLN2 (IntAct/BioGRID) [PMID 32296183]; YWHAB (IntAct) [PMID 19640509].